Organism: Mus musculus
Source: miEAA, miRPathDB GO Cellular component mature

microRNAs (4):
mmu-miR-126a-5p, mmu-miR-27a-5p, mmu-miR-434-3p, mmu-miR-675-3p

microRNA set: growth cone
